Anterior cerebral artery stenosis
Homo sapiens, Human Phenotype Ontology gene annotations

Narrowing or constriction of the inner surface (lumen) of the anterior cerebral artery.

Identifier: HP:0012494
Parent terms: is a Cerebral artery stenosis

Genes with this phenotype in their diseases (2):
- MYH11 (myosin heavy chain 11): aortic aneurysm, familial thoracic 4 (OMIM:132900, 1/1)
- NOS3 (nitric oxide synthase 3): Moyamoya Disease 8 (OMIM:621469, 2/2)
